Organism: Homo sapiens
Source: Harmonizome dataset CTD Gene-Disease Associations
Set type: disease
Association: gene-disease associations by manual literature curation
Measurement: association by literature curation

Genes (422):
ESR1, INHBA, WNT5B, SMAD3, TSC2, SFRP1, KLF10, LHB, IGFBP4, BCL2, BCL3, EGR3, ID1, NREP, IGF1, CCNA2, TACC1, RRS1, BAX, SLC22A5, FBLN2, ENC1, ENPP2, MYC, EIF1,
NR3C1, GOT1, OXT, SLC3A2, ELF3, CEBPB, LDLRAD4, SULF2, RUNX2, EBP, HAS2, NFKBIA, THBS1, ID3, KAZN, TFPI, DDIT3, CFLAR, PRL, TXNIP, IGF2, MAPK1, TXNRD1, WWC1, NOS3,
HSPA1B, ATF3, RGS16, CCND1, PROS1, NRIP1, NOS2, SGK1, CASP3, DMD, MAF, BDNF, MVD, MYB, HSPB8, GAL, CD24, SMAD7, CYP1A1, NFKB1, IGF1R, TLL2, MMP3, CTNNB1, SQSTM1,
DUSP5, AKT1, CDKN1A, ITGB3, FOS, IGFBP3, FADD, ABCB1, SERPINB2, PHB1, LBH, IL4R, CKB, FSHB, CA2, SYNJ2, NCOA4, NCOA1, MKI67, G0S2, HSPA4, CYCS, CFTR, LTBP1, DNAJB9,
ITPR1, IL18, PCNA, AURKA, CA12, TMT1A, CDH2, CLU, EGR1, TSC22D1, MAPK3, F2R, TFRC, SPSB1, SLC16A1, TGFB1, AR, CDCA7, TPM1, FGFR2, BCAR3, SQLE, DUSP1, MDM2, TP53,
JUND, HSPA1A, CDH1, SERPINB5, IVL, OXTR, RAB31, GABBR2, FOXA1, MAFF, GREB1, VEGFA, CD40, JUN, RAB40C, CYP17A1, CTSH, TIMP3, ACKR3, RARA, PTK2, SOD2, KRT34, SEMA3F, ANKH,
RASA4, UBAP2L, SRM, DUSP6, SCD, SDF2L1, SLC7A11, CSK, IER3, FN1, POSTN, CHRD, CBFA2T3, RRP9, PLK3, KRT17, ID4, ZFP36L1, NHERF1, TWF2, NCAM1, MAP2K3, SERPINE2, SOCS3, PGR,
BCAT1, SYBU, AREG, KLHL24, RRAD, PTGER3, NUPR1, CENPA, F3, NRARP, CASP9, MFNG, CCND2, FHL2, IFIT3, WNT5A, CDO1, ETS2, MYH6, HGF, CTSB, SOD1, CYP19A1, ECE2, PPM1K,
WNT4, CXCL1, ZEB1, RND3, MCM7, CAV1, C3, FAM43A, SLCO4C1, NFKBIZ, NR1I2, DDIT4, CCL2, IGFBP6, SFPQ, KIF23, TBC1D1, SLC38A2, F10, SESN1, COL1A2, HSP90AA1, ASB13, CXCL12, GADD45A,
CYP2E1, GFAP, BCL6, F2, STC2, XRCC1, SOX9, TAF9, CAPN2, CCNB1, ERBB3, EEIG1, WAS, VCAM1, PLG, ABCC2, GAS6, ABCG1, PLPP3, TGFBI, HOMER2, IPO4, PER2, RBP1, WDR4,
SERPINH1, DNMT3A, GNRH1, CSF1, NCF2, PPARG, SCNN1A, TOX3, PDCD4, PEMT, NGF, RET, FST, PTGES, FABP3, ATP1B1, PLD1, SERPINE1, SYNPO, CELSR2, FRMD6, PIM1, CCN2, MMP1, TMED5,
UAP1L1, IRX3, REV3L, DHCR24, L3MBTL1, SMTN, TBK1, DRAM1, TNC, IL1A, LRIG1, TGFB3, LGR5, CDC25B, PTPN13, GHR, ACLY, BAD, PLK2, CYP24A1, STAT1, EDN1, GAD1, HES1, BHLHE40,
BTG1, SLC1A2, CAP2, DLX5, PCLAF, PITPNC1, H2BC5, PRPS1, PLIN2, FOXO1, EPHA1, OCLN, SREBF1, PDGFRA, MGP, CRHR2, FAM107A, FANCC, IFRD1, CITED2, MCM2, MYBL1, PTPRE, TNIK, KRT23,
PLAC8, FDPS, AGT, CD82, ABCG2, KLRC3, KCTD12, MBP, HMGCL, DNAJB1, TNF, MMP14, PRLR, SLC2A3, TH, TNFRSF11A, TNFSF10, LPL, DDX21, AQP1, ALAS1, FAM107B, SLC15A2, HSPB1, EGFR,
AQP3, FKBP5, MMP2, CTSL, LSR, CLCA1, GLB1, CXCL10, SOD3, ALAD, LAMP1, TSKU, PTPRO, EFHD1, TRIB2, IL1R1, KRT86, PRDX2, IQGAP2, OLFM1, EVI2A, HPCAL1, KLF6, SPARC, EGF,
HDAC4, PNOC, HSD17B11, SKAP2, SELP, GDF10, SERPINB9, BAZ1A, SFXN1, GLI1, RASGRP1, RHOU, SEC61A1, COL2A1, CLCN4, ITPR3, ALOX12P2, ST3GAL1, LRG1, CEBPD, PDGFB, CYP1B1, CDK2, TNFAIP3, TNFSF11,
LDHA, PLA2G4A, GLUL, PRKCE, NPY1R, ANK3, DUSP2, IRAK2, CRISPLD2, QSOX1, STMN1, MAPK14, ITGB1, TNFRSF11B, DMBT1, AGR2, PIK3R3, HSD11B2, CDC20, PTGS2, H19, GLDC

Gene set: Leiomyoma
A cell type benign neoplasm that is a benign tumor of smooth muscle cells. (Human Disease Ontology, DOID_127)
Link: http://ctdbase.org/detail.go?type=disease&acc=MESH:D007889
